# VANGL1

Organism: Homo sapiens
Source: Enrichr library BioPlex 2017
Set type: proteins that physically interact with the named protein or belong to its complex
Resource: http://bioplex.hms.harvard.edu/

Genes (15):
- CD44 (CD44 molecule (IN blood group))
- CD83 (CD83 molecule)
- DVL3 (dishevelled segment polarity protein 3)
- EPB41L5 (erythrocyte membrane protein band 4.1 like 5)
- FGF8 (fibroblast growth factor 8)
- GPR156 (G protein-coupled receptor 156)
- JPH4 (junctophilin 4)
- MANSC1 (MANSC domain containing 1)
- NXF2 (nuclear RNA export factor 2)
- PNN (pinin, desmosome associated protein)
- PRICKLE3 (prickle planar cell polarity protein 3)
- SDC1 (syndecan 1)
- SDC2 (syndecan 2)
- TNFRSF1A (TNF receptor superfamily member 1A)
- ZC3H18 (zinc finger CCCH-type containing 18)
